Organism: Caenorhabditis elegans
Source: Gene Ontology annotations
Aspect: biological process
Evidence codes: IBA biological aspect of ancestor

Genes annotated directly (1):
- zoo-1 (Tight junction protein ZO-1): involved in, IBA

GO term: protein localization to cell-cell junction
A process in which a protein is transported to, or maintained, in a location within a cell-cell junction.
Identifier: GO:0150105
Parent terms: is a protein localization to cell junction
